Relations of Saccharomyces cerevisiae RAD50 in curated interaction databases, through Pathway Commons

RAD50 interacts with ARF1 (IntAct) [PMID 16429126]; CCT4 (IntAct) [PMID 19536198]; CDC6 (IntAct) [PMID 16429126]; DMC1 (IntAct) [PMID 16554755]; ECM2 (IntAct/BioGRID) [PMID 16554755]; FAS1 (IntAct) [PMID 11805837]; INO80 (IntAct) [PMID 16429126]; MRE11 (IntAct/BioGRID) [PMID 7625279, 7789757, 9755192, 9845372, 10219078, 11430828 and 21 more]; NOP56 (IntAct/BioGRID) [PMID 16554755]; NUF2 (IntAct/BioGRID) [PMID 11087867]; RPN1 (IntAct) [PMID 16429126]; RPN2 (IntAct) [PMID 16429126]; SAE2 (IntAct/BioGRID) [PMID 25231868]; SND1 (IntAct) [PMID 16429126]; SPC24 (IntAct/BioGRID) [PMID 11087867]; SSA1 (IntAct) [PMID 19536198]; SSA2 (IntAct) [PMID 19536198]; TIF1 (IntAct/BioGRID) [PMID 16554755].
RAD50 is in a complex with MRE11 (IntAct) [PMID 14681455, 17674145].